# myeloid dendritic cell antigen processing and presentation

Organism: Bos taurus
Source: Gene Ontology annotations
Aspect: biological process
Evidence codes: IEA electronic annotation

The process in which a myeloid dendritic cell expresses antigen (peptide or lipid) on its cell surface in association with an MHC protein complex.

Genes annotated directly (1):
- BOLA-DRA (major histocompatibility complex, class II, DR alpha): involved in, IEA

Identifier: GO:0002469
Parent terms: is a dendritic cell antigen processing and presentation
